Gene list: positive regulation of transport
Species: Homo sapiens
Database: Harmonizome dataset GO Biological Process Annotations 2023
Description: Any process that activates or increases the frequency, rate or extent of the directed movement of substances (such as macromolecules, small molecules, ions) into, out of or within a cell, or between cells, by means of some agent such as a transporter or pore. (Gene Ontology, GO_0051050)
Link: http://amigo.geneontology.org/amigo/term/GO_0051050
Set type: biological process
Association: gene-biological process associations from curated gene annotations
Measurement: association by literature curation

Genes (51):
SGK2, CDH3, BAK1, INPP5K, DLL1, ANXA1, SNCA, ZNF205, C2CD5, SMPD1, GSK3B, MYL1, TNF, APOE, DOC2B, NR1H3, KCTD7, FLOT1, CHCHD10, DAB2, NUMA1, AKT2, CALY, CEBPB, SCIN,
SGK1, LRP1, HIP1R, GSK3A, KMT2A, ACTB, ACSL3, GPLD1, CLIP3, CAPN10, CD151, PON1, RXRA, CHP1, DYNC1H1, SPAG5, GPC3, CBLL1, ANXA2, SYNGR3, CCL19, PLAA, BOK, LACRT, CHRM1,
TFR2
